# HOXA6 (homeobox A6)

Organism: Homo sapiens
Source: TransmiR v3, ChIP-seq

Level 1: binding at a predicted promoter (52):
hsa-mir-10393, hsa-mir-106b, hsa-mir-1179, hsa-mir-1183, hsa-mir-12119, hsa-mir-12136, hsa-mir-1244-1, hsa-mir-129-2, hsa-mir-1302-10, hsa-mir-1302-2, hsa-mir-1302-3, hsa-mir-185, hsa-mir-2467, hsa-mir-25, hsa-mir-3124, hsa-mir-3143, hsa-mir-335, hsa-mir-3913-1, hsa-mir-3913-2, hsa-mir-4440, hsa-mir-4441, hsa-mir-4442, hsa-mir-4477a, hsa-mir-4638, hsa-mir-4642,
hsa-mir-4712, hsa-mir-4746, hsa-mir-4753, hsa-mir-4793, hsa-mir-4999, hsa-mir-5004, hsa-mir-5087, hsa-mir-5188, hsa-mir-548e, hsa-mir-548f-3, hsa-mir-568, hsa-mir-5692c-2, hsa-mir-639, hsa-mir-640, hsa-mir-6505, hsa-mir-6529, hsa-mir-659, hsa-mir-670, hsa-mir-6721, hsa-mir-6737, hsa-mir-6754, hsa-mir-6810, hsa-mir-6859-2, hsa-mir-6883, hsa-mir-7-2,
hsa-mir-8075, hsa-mir-93

Level 2: binding at a promoter supported by high-throughput data (146):
- hsa-mir-101-2
- hsa-mir-103a-2
- hsa-mir-1178
- hsa-mir-1180
- hsa-mir-1236
- hsa-mir-1273d
- hsa-mir-1278
- hsa-mir-128-1
- hsa-mir-1285-1
- hsa-mir-1290
- hsa-mir-1291
- hsa-mir-1302-11
- hsa-mir-1303
- hsa-mir-1307
- hsa-mir-1322
- hsa-mir-148b
- hsa-mir-2116
- hsa-mir-22
- hsa-mir-301a
- hsa-mir-30c-1
- hsa-mir-30e
- hsa-mir-3122
- hsa-mir-3153
- hsa-mir-3157
- hsa-mir-3162
- hsa-mir-3163
- hsa-mir-3165
- hsa-mir-3181
- hsa-mir-3198-2
- hsa-mir-320a
- hsa-mir-339
- hsa-mir-33a
- hsa-mir-3611
- hsa-mir-3651
- hsa-mir-3652
- hsa-mir-3654
- hsa-mir-3655
- hsa-mir-3656
- hsa-mir-3677
- hsa-mir-3909
- hsa-mir-3940
- hsa-mir-4258
- hsa-mir-4295
- hsa-mir-4312
- hsa-mir-4423
- hsa-mir-4448
- hsa-mir-4452
- hsa-mir-4479
- hsa-mir-4482
- hsa-mir-4485
- hsa-mir-4511
- hsa-mir-4512
- hsa-mir-4515
- hsa-mir-4517
- hsa-mir-454
- hsa-mir-4639
- hsa-mir-4651
- hsa-mir-4653
- hsa-mir-4657
- hsa-mir-4659a
- hsa-mir-4666a
- hsa-mir-4690
- hsa-mir-4691
- hsa-mir-4695
- hsa-mir-4706
- hsa-mir-4727
- hsa-mir-4730
- hsa-mir-4745
- hsa-mir-4748
- hsa-mir-4779
- hsa-mir-4796
- hsa-mir-4800
- hsa-mir-5001
- hsa-mir-5009
- hsa-mir-5088
- hsa-mir-5089
- hsa-mir-5094
- hsa-mir-5187
- hsa-mir-548aw
- hsa-mir-548d-1
- hsa-mir-548l
- hsa-mir-5582
- hsa-mir-5697
- hsa-mir-5706
- hsa-mir-589
- hsa-mir-591
- hsa-mir-593
- hsa-mir-597
- hsa-mir-609
- hsa-mir-611
- hsa-mir-6125
- hsa-mir-6133
- hsa-mir-616
- hsa-mir-629
- hsa-mir-630
- hsa-mir-638
- hsa-mir-648
- hsa-mir-6515
- hsa-mir-658
- hsa-mir-6723
- hsa-mir-6729
- hsa-mir-6733
- hsa-mir-6735
- hsa-mir-6741
- hsa-mir-6751
- hsa-mir-6755
- hsa-mir-6762
- hsa-mir-6766
- hsa-mir-6783
- hsa-mir-6785
- hsa-mir-6786
- hsa-mir-6791
- hsa-mir-6793
- hsa-mir-6797
- hsa-mir-6798
- hsa-mir-6799
- hsa-mir-6801
- hsa-mir-6806
- hsa-mir-6819
- hsa-mir-6824
- hsa-mir-6831
- hsa-mir-6832
- hsa-mir-6833
- hsa-mir-6836
- hsa-mir-6840
- hsa-mir-6851
- hsa-mir-6854
- hsa-mir-6859-1
- hsa-mir-6859-3
- hsa-mir-6862-1
- hsa-mir-6866
- hsa-mir-6877
- hsa-mir-6878
- hsa-mir-6884
- hsa-mir-6894
- hsa-mir-6895
- hsa-mir-7-1
- hsa-mir-7106
- hsa-mir-7109
- hsa-mir-7113
- hsa-mir-761
- hsa-mir-769
- hsa-mir-8055
- hsa-mir-8086
- hsa-mir-877
- hsa-mir-940
